Organism: Homo sapiens
Source: Harmonizome dataset PFOCR Pathway Figure Associations 2024
Set type: pathway
Association: protein-pathway associations extracted from figures in published literature
Measurement: association by literature curation

Genes (9):
TRAF6, LBP, TBK1, IRAK4, TIRAP, TLR4, IRAK1, MYD88, CD14

Set: PMC2999296__F2
Toll-like recepter 4 signaling pathway modified from Wikipedia Commons (Pathway Figure Optical Character Recognition, )
Study: PMC2999296
Link: https://pfocr.wikipathways.org/figures/PMC2999296__F2.html
